Gene list: MSpa(WBbt:0006142)
Species: Caenorhabditis elegans
Database: WormEnrichr library Anatomic Associations WormBase 2018
Set type: genes associated with an anatomical structure

Genes (24):
inx-3, sdz-31, sun-1, gsr-1, plp-1, elt-6, unc-40, tbx-35, ceh-51, sdz-4, mrg-1, sdz-38, scc-1, hlh-27, hlh-25, sdz-33, sdz-1, hlh-1, egl-18, sdz-36, mes-3, med-1, nit-1, nhr-2
